GO term: EKC/KEOPS complex
Species: Escherichia coli K-12
Database: Gene Ontology annotations
Description: A protein complex involved in t6A tRNA modification. For example, in Saccharomyces cerevisiae the complex contains Bud32p, Kae1p, Gon7p, Cgi121p, and Pcc1p.
Identifier: GO:0000408
Synonyms: endopeptidase-like kinase chromatin-associated protein complex; KEOPS/EKC complex; kinase, putative endopeptidase and other proteins of small size protein complex
Parent terms: is a transferase complex
Aspect: cellular component
Evidence codes: IPI physical interaction

Genes annotated directly (3):
- tsaE (N(6)-L-threonylcarbamoyladenine synthase, TsaE subunit): part of, IPI PMID:22378793
- tsaB (N(6)-L-threonylcarbamoyladenine synthase, TsaB subunit): part of, IPI PMID:22378793
- tsaD (N(6)-L-threonylcarbamoyladenine synthase, TsaD subunit): part of, IPI PMID:22378793
